positive regulation of cAMP/PKA signal transduction
Canis lupus familiaris, Gene Ontology annotations

Any process that activates or increases the frequency, rate or extent of cAMP/PKA signal transduction.

Identifier: GO:0141163
Synonyms: positive regulation of cAMP/PKA signaling
Parent terms: is a regulation of cAMP/PKA signal transduction; is a positive regulation of intracellular signal transduction
Regulates: positively regulates cAMP/PKA signal transduction
Aspect: biological process
Evidence codes: IBA biological aspect of ancestor; IEA electronic annotation

Genes annotated directly (3):
- VIP (vasoactive intestinal peptide): involved in, IBA
- MC1R (melanocortin 1 receptor): involved in, IBA
- GHRH (growth hormone releasing hormone): involved in, IBA

Genes annotated directly: involved in, IEA (7):
CALCR, IAPP, MIF, MYOM1, NPS, NPSR1, TTN
